Organism: Mus musculus
Source: Mouse Genome Informatics, Mammalian Phenotype annotations of single-gene genotypes

Genes whose perturbation gives this phenotype (86):
- Tnf (tumor necrosis factor): Tnf<tm1Gkl>/Tnf<tm1Gkl> PMID:9287059
- Mark2 (MAP/microtubule affinity regulating kinase 2): Mark2<tm1Hpw>/Mark2<tm1Hpw> PMID:17372192
- Ncor1 (nuclear receptor co-repressor 1): Ncor1<tm1Laz>/Ncor1<tm1Laz> PMID:19037247
- Dnajc3 (DnaJ heat shock protein family (Hsp40) member C3): Dnajc3<tm8663Wcl>/Dnajc3<tm8663Wcl> PMID:15793246
- sbse: sbse/sbse
- Kat6b (K(lysine) acetyltransferase 6B): Kat6b<Gt(pKC199)1Pgr>/Kat6b<Gt(pKC199)1Pgr> PMID:21804188
- Lmna (lamin A): Lmna<tm1Lgf>/Lmna<+> PMID:18769635; Lmna<tm3Lgf>/Lmna<+> PMID:18769635
- Adipor2 (adiponectin receptor 2): Adipor2<tm1Dgen>/Adipor2<tm1Dgen> PMID:17327425
- Dfb: Dfb/Dfb<+>
- Cnot3 (CCR4-NOT transcription complex, subunit 3): Cnot3<tm1.1Tya>/Cnot3<+> PMID:21897366
- Cltrn (collectrin, amino acid transport regulator): Cltrn<tm1Thu>/Y PMID:19246514
- Prkar2b (protein kinase, cAMP dependent regulatory, type II beta): Prkar2b<tm2Gsm>/Prkar2b<tm2Gsm> PMID:18172198; Prkar2b<tm2Gsm>/Prkar2b<+> PMID:18172198; Prkar2b<tm3Gsm>/Prkar2b<tm3Gsm> PMID:23569242
- Sox9 (SRY (sex determining region Y)-box 9): Sox9<Bbfc>/Sox9<+> PMID:26234751
- Pcna (proliferating cell nuclear antigen): Pcna<tm1.1Scwh>/Pcna<tm1.1Scwh> PMID:23201573
- Idua (iduronidase, alpha-L): Idua<tm1.1Kmke>/Idua<tm1.1Kmke> PMID:19751987
- Pnrc2 (proline-rich nuclear receptor coactivator 2): Pnrc2<tm1Shch>/Pnrc2<tm1Shch> PMID:17971453
- Scd1 (stearoyl-Coenzyme A desaturase 1): Scd1<Gt(OST102902)Lex>/Scd1<Gt(OST102902)Lex> PMID:18719666
- Snord116 (small nucleolar RNA, C/D box 116 cluster): Snord116<tm1.1Uta>/Snord116<+>
- Gsk3a (glycogen synthase kinase 3 alpha): Gsk3a<tm1.1Jrw>/Gsk3a<tm1.1Jrw> PMID:17908561
- Rbl1 (RB transcriptional corepressor like 1): Rbl1<tm1Mru>/Rbl1<tm1Mru> PMID:16271529
- Angptl8 (angiopoietin-like 8): Angptl8<tm1(KOMP)Vlcg>/Angptl8<tm1(KOMP)Vlcg> PMID:24043787
- Cnr1 (cannabinoid receptor 1): Cnr1<tm1Lex>/Cnr1<tm1Lex> PMID:18719666
- Clps (colipase, pancreatic): Clps<tm1Lowe>/Clps<tm1Lowe> PMID:11751900
- Mc2r (melanocortin 2 receptor): Mc2r<tm1Dgen>/Mc2r<tm1Dgen>
- shsn: shsn/shsn
- Nsun2 (NOL1/NOP2/Sun domain family member 2): Nsun2<tm1a(EUCOMM)Wtsi>/Nsun2<tm1a(EUCOMM)Wtsi> PMID:24652767
- Cebpb (CCAAT/enhancer binding protein beta): Cebpb<tm1Vpo>/Cebpb<tm1Vpo> PMID:10747954
- Dgat1 (diacylglycerol O-acyltransferase 1): Dgat1<tm1Far>/Dgat1<tm1Far> PMID:16595853
- Tsc22d3 (TSC22 domain family, member 3): Tsc22d3<tm1.2Hum>/Y PMID:22556341
- Arhgef11 (Rho guanine nucleotide exchange factor 11): Arhgef11<tm1.1Mak>/Arhgef11<tm1.1Mak> PMID:26512886
- Pnlip (pancreatic lipase): Pnlip<tm1Dyh>/Pnlip<tm1Dyh> PMID:17604277
- Agpat2 (1-acylglycerol-3-phosphate O-acyltransferase 2): Agpat2<tm1Garg>/Agpat2<tm1Garg> PMID:19187773
- Tlr4 (toll-like receptor 4): Tlr4<Lps-d>/Tlr4<Lps-d> PMID:15208271; Tlr4<lps-del>/Tlr4<lps-del> PMID:15208271
- Esrra (estrogen related receptor, alpha): Esrra<tm1Vgi>/Esrra<tm1Vgi> PMID:14585956
- Arv1 (ARV1 homolog, fatty acid homeostasis modulator): Arv1<tm1.2Radr>/Arv1<tm1.2Radr> PMID:26479315
- Akt1 (Akt serine/threonine kinase 1): Akt1<tm1Mbb>/Akt1<tm1Mbb> PMID:22037765; Akt1<tm2.1Mbb>/Akt1<tm2.1Mbb> PMID:22037765
- Umod (uromodulin): Umod<urehr4>/Umod<urehr4> PMID:19692485; Umod<urehr4>/Umod<+> PMID:19692485
- Slurp1 (secreted Ly6/Plaur domain containing 1): Slurp1<tm1Lex>/Slurp1<tm1Lex> PMID:24499735
- Eif2b5 (eukaryotic translation initiation factor 2B, subunit 5 epsilon): Eif2b5<tm1Itl>/Eif2b5<tm1Itl> PMID:20826436
- Gpr50 (G-protein-coupled receptor 50): Gpr50<tm1Dgen>/Gpr50<tm1Dgen> PMID:17957037
- Mstn (myostatin): Mstn<lean>/Mstn<lean> PMID:19208906
- Arrdc3 (arrestin domain containing 3): Arrdc3<Gt(CSE151)Byg>/Arrdc3<Gt(CSE151)Byg> PMID:21982743
- Gpam (glycerol-3-phosphate acyltransferase, mitochondrial): Gpam<tm1Rcol>/Gpam<tm1Rcol> PMID:12417724; Gpam<tm1.1Dali>/Gpam<tm1.1Dali> PMID:18339309; Gpam<tm1Lex>/Gpam<tm1Lex> PMID:18719666
- Rgn (regucalcin): Rgn<tm1Aish>/Y PMID:16585534
- Ddr2 (discoidin domain receptor family, member 2): Ddr2<slie>/Ddr2<slie> PMID:18483174
- Chd7 (chromodomain helicase DNA binding protein 7): Chd7<Whi>/Chd7<+> PMID:36232804
- Mapk8 (mitogen-activated protein kinase 8): Mapk8<tm1.1Jcbr>/Mapk8<tm1.1Jcbr> PMID:23349837
- Pfas (phosphoribosylformylglycinamidine synthase (FGAR amidotransferase)): Pfas<Sofa-3J>/Pfas<+> PMID:26234751; Pfas<Sofa-4J>/Pfas<+> PMID:26234751
- Crebbp (CREB binding protein): Crebbp<Gt(U-San)112Imeg>/Crebbp<+> PMID:11818964
- Hmga2 (high mobility group AT-hook 2): Hmga2<pg-Tg40BCha>/Hmga2<pg-Tg40BCha> PMID:7958830; Hmga2<pg-Tg40BCha>/Hmga2<+> PMID:7958830
- Lgals12 (lectin, galactose binding, soluble 12): Lgals12<tm1Ftl>/Lgals12<tm1Ftl> PMID:21969596
- Akap9 (A kinase anchor protein 9): Akap9<tm1a(KOMP)Wtsi>/Akap9<+> PMID:24652767
- Gnas (GNAS complex locus): Gnas<tm2Jop>/Gnas<+> PMID:22215617
- Gpr21 (G protein-coupled receptor 21): Gpr21<tm1Dgen>/Gpr21<tm1Dgen> PMID:22155242
- Sdc3 (syndecan 3): Sdc3<tm1Rau>/Sdc3<tm1Rau> PMID:15520868; Sdc3<tm1Rau>/Sdc3<+> PMID:15520868
- Pde3b (phosphodiesterase 3B, cGMP-inhibited): Pde3b<tm1Yhc>/Pde3b<tm1Yhc> PMID:17143332
- Creb3 (cAMP responsive element binding protein 3): Creb3<Gt1Mbac>/Creb3<+> PMID:35637262
- Irx3 (Iroquois related homeobox 3): Irx3<tm1Hui>/Irx3<tm1Hui> PMID:24646999
- Pknox1 (Pbx/knotted 1 homeobox): Pknox1<Gt(OST71835)Lex>/Pknox1<Gt(OST71835)Lex>
- Zfp217 (zinc finger protein 217): Zfp217<em1Sjia>/Zfp217<+> PMID:34065474
- Cd36 (CD36 molecule): Cd36<tm1Mfe>/Cd36<tm1Mfe> PMID:17440173
- Adcy3 (adenylate cyclase 3): Adcy3<Jll>/Adcy3<+> PMID:25329148
- Arid5b (AT-rich interaction domain 5B): Arid5b<tm1Whit>/Arid5b<tm1Whit> PMID:14651970; Arid5b<tm1Whit>/Arid5b<+> PMID:14651970
- Bcat2 (branched chain aminotransferase 2, mitochondrial): Bcat2<tm1.2Clyn>/Bcat2<tm1.2Clyn> PMID:17767905
- Agpat1 (1-acylglycerol-3-phosphate O-acyltransferase 1): Agpat1<tm1Garg>/Agpat1<tm1Garg> PMID:28973305
- Lypd3 (Ly6/Plaur domain containing 3): Lypd3<tm1(KOMP)Vlcg>/Lypd3<tm1(KOMP)Vlcg> PMID:27169360
- Col2a1 (collagen, type II, alpha 1): Col2a1<M2J>/Col2a1<+>
- Plin1 (perilipin 1): Plin1<tm2Lex>/Plin1<tm2Lex> PMID:18719666
- Mchr1 (melanin-concentrating hormone receptor 1): Mchr1<tm1Lex>/Mchr1<tm1Lex> PMID:18719666; Mchr1<tm1Sqn>/Mchr1<tm1Sqn> PMID:11867747
- Slurp2 (secreted Ly6/Plaur domain containing 2): Slurp2<tm1Lex>/Slurp2<tm1Lex> PMID:26967477; Slurp2<tm1.1Sgy>/Slurp2<tm1.1Sgy> PMID:26967477
- Alkal2 (ALK and LTK ligand 2): Alkal2<tm1Schl>/Alkal2<tm1Schl> PMID:35412887; Alkal2<tm1a(EUCOMM)Hmgu>/Alkal2<tm1a(EUCOMM)Hmgu> PMID:35412887
- Col1a1 (collagen, type I, alpha 1): Col1a1<M1Jrt>/Col1a1<+> PMID:24443344
- Slc30a7 (solute carrier family 30 (zinc transporter), member 7): Slc30a7<Gt(XC827)Byg>/Slc30a7<Gt(XC827)Byg> PMID:17954933
- Maf1 (MAF1 homolog, negative regulator of RNA polymerase III): Maf1<tm1.1Lnh>/Maf1<tm1.1Lnh> PMID:25934505
- Sertad2 (SERTA domain containing 2): Sertad2<Gt(OST98734)Lex>/Sertad2<Gt(OST98734)Lex> PMID:23291629
- Arsb (arylsulfatase B): Arsb<m1J>/Arsb<m1J>
- Irs1 (insulin receptor substrate 1): Irs1<Sml>/Irs1<Sml> PMID:20032200
- Mogat2 (monoacylglycerol O-acyltransferase 2): Mogat2<tm1Far>/Mogat2<tm1Far> PMID:19287392
- Fto (FTO alpha-ketoglutarate dependent dioxygenase): Fto<I367F>/Fto<I367F> PMID:19680540; Fto<I367F>/Fto<+> PMID:19680540
- Duox2 (dual oxidase 2): Duox2<thyd>/Duox2<thyd> PMID:17440044
- Sis (sucrase isomaltase): Sis<em1(IMPC)J>/Sis<em1(IMPC)J> PMID:34914943
- Dok1 (docking protein 1): Dok1<tm1Yyam>/Dok1<tm1Yyam> PMID:18204460
- Ptpn1 (protein tyrosine phosphatase, non-receptor type 1): Ptpn1<tm1Bbk>/Ptpn1<tm1Bbk> PMID:10891488; Ptpn1<Gt(OST378842)Lex>/Ptpn1<Gt(OST378842)Lex> PMID:18719666
- Klf3 (Kruppel-like transcription factor 3 (basic)): Klf3<m1Cmhd>/Klf3<+> PMID:23874215
- Pck1 (phosphoenolpyruvate carboxykinase 1, cytosolic): Pck1<tm1Rwh>/Pck1<tm1Rwh> PMID:16300682
- Pip4k2b (phosphatidylinositol-5-phosphate 4-kinase, type II, beta): Pip4k2b<Gt(OST341064)Lex>/Pip4k2b<Gt(OST341064)Lex> PMID:18719666

Phenotype: decreased percent body fat/body weight
less fat, relative to controls, expressed as a percentage of total body weight
Identifier: MP:0005459
Synonyms: decreased percent body fat; decreased percentage body fat; reduced percent body fat
Parent terms: is a abnormal percent body fat/body weight
